Multiple symmetric lipomatosis
Homo sapiens, Orphanet rare diseases and associated genes

A rare subcutaneous tissue disease characterized by growth of symmetric non-encapsulated masses of adipose tissue mostly around the face and neck, with variable clinical repercussions (e.g. reduced neck mobility, compression of respiratory structures).

Identifier: ORPHA:2398
Parent terms: is a Genetic subcutaneous tissue disorder; is a Subcutaneous tissue disease

Associated genes (1):
- MFN2 (mitofusin 2): disease-causing germline mutation(s) (loss of function), PMID:26085578
